# endosomal lumen acidification

Organism: Drosophila melanogaster
Source: Gene Ontology annotations
Aspect: biological process
Evidence codes: IMP mutant phenotype

Any process that reduces the pH of the endosomal lumen, corresponding to an increase in hydrogen ion concentration.

Genes annotated directly (2):
- ClC-c (Chloride channel-c): involved in, IMP PMID:26098226
- Vha68-2 (Vacuolar H[+] ATPase 68 kDa subunit 2): involved in, IMP PMID:20460366

Shown not to apply (1):
- Vha100-1 (Vacuolar H[+] ATPase 100kD subunit 1): involved in, IMP PMID:20513768

Identifier: GO:0048388
Parent terms: is a intracellular pH reduction; part of endosome organization
